GO term: negative regulation of amyloid-beta clearance
Species: Sus scrofa
Database: Gene Ontology annotations
Description: Any process that stops, prevents or reduces the frequency, rate or extent of amyloid-beta clearance.
Identifier: GO:1900222
Synonyms: down regulation of beta-amyloid clearance; down-regulation of beta-amyloid clearance; downregulation of beta-amyloid clearance; negative regulation of beta-amyloid clearance
Parent terms: is a negative regulation of multicellular organismal process; is a regulation of amyloid-beta clearance
Regulates: negatively regulates amyloid-beta clearance
Aspect: biological process
Evidence codes: IEA electronic annotation

Genes annotated directly: involved in, IEA (4):
HMGCR, LRPAP1, SREBF2, TNF
